Organism: Homo sapiens
Source: Harmonizome dataset HPO Gene-Disease Associations
Set type: phenotype
Association: gene-phenotype associations by mapping disease genes to disease phenotypes
Measurement: association by data aggregation

Genes (10):
ABCD3, CD96, CEP290, ETFA, ETFB, ETFDH, INVS, NEK8, PEX1, SKIC3

Gene set: renal cortical cysts
Cysts of the cortex of the kidney. (Human Phenotype Ontology, HP_0000803)
Link: http://compbio.charite.de/hpoweb/showterm?id=HP:0000803
